Organism: Dictyostelium discoideum
Source: Gene Ontology annotations
Aspect: biological process
Evidence codes: IBA biological aspect of ancestor

Genes annotated directly (1):
- ancA (ADP/ATP translocase): involved in, IBA

GO term: regulation of mitochondrial membrane permeability
Any process that modulates the frequency, rate or extent of the passage or uptake of molecules by the mitochondrial membrane.
Identifier: GO:0046902
Synonyms: regulation of transport across mitochondrial membrane
Parent terms: is a regulation of membrane permeability
